GO term: histone deubiquitinase activity
Species: Rattus norvegicus
Database: Gene Ontology annotations
Description: A deubiquitinase that cleaves ubiquitin from a histone protein to which it is conjugated.
Identifier: GO:0140934
Parent terms: is a deubiquitinase activity; is a histone modifying activity
Child terms with annotated genes: histone H2B deubiquitinase activity (5); histone H2A deubiquitinase activity (7)
Aspect: molecular function
Evidence codes: IEA electronic annotation

Genes annotated directly (1):
- Mindy2 (MINDY lysine 48 deubiquitinase 2): enables, IEA

Further genes annotated to more specific terms (9):
- Usp3 (ubiquitin specific peptidase 3)
- Usp22 (ubiquitin specific peptidase 22)
- Bap1 (BRCA1 associated deubiquitinase 1)
- Usp7 (ubiquitin specific peptidase 7)
- Usp51 (ubiquitin specific peptidase 51)
- Usp36 (ubiquitin specific peptidase 36)
- Usp49 (ubiquitin specific peptidase 49)
- Mysm1 (myb-like, SWIRM and MPN domains 1)
- Usp16 (ubiquitin specific peptidase 16)
